Gene list: GOCC_PHOTORECEPTOR_RIBBON_SYNAPSE
Species: Homo sapiens
Database: MSigDB 2026.2.Hs, GO cellular component
Description: photoreceptor ribbon synapse
Exact source: GO:0098684

Members (9):
- CPLX3 (complexin 3)
- ATP2B1 (ATPase plasma membrane Ca2+ transporting 1)
- PACSIN1 (protein kinase C and casein kinase substrate in neurons 1)
- SH3GL2 (SH3 domain containing GRB2 like 2, endophilin A1)
- ATP2B2 (ATPase plasma membrane Ca2+ transporting 2)
- CLTC (clathrin heavy chain)
- CACNB2 (calcium voltage-gated channel auxiliary subunit beta 2)
- DAG1 (dystroglycan 1)
- EGFLAM (EGF like, fibronectin type III and laminin G domains)
